abnormality of the upper arm
Homo sapiens, Harmonizome dataset HPO Gene-Disease Associations

Link: http://compbio.charite.de/hpoweb/showterm?id=HP:0001454
Set type: phenotype
Association: gene-phenotype associations by mapping disease genes to disease phenotypes
Measurement: association by data aggregation

Genes (40):
AGPS, FLNB, GNPTAB, SULF1, TGFB1, SLCO5A1, POR, EXT1, ATP7A, IFT122, FLNA, NOG, RECQL4, GPC6, DYM, WNT7A, ZIC3, SALL4, TBX5, GSC, HNRNPDL, TBX3, GDF5, EXT2, RNU4ATAC,
PITX1, LMX1B, PTDSS1, RUNX2, LMBR1, RBM8A, FGFR2, CYP26B1, FGF9, FGFR1, TRPV4, TCAP, IHH, SHOX, GNPAT
